Organism: Gallus gallus
Source: Gene Ontology annotations
Aspect: biological process
Evidence codes: IBA biological aspect of ancestor; IEA electronic annotation; ISA sequence alignment; ISS sequence or structural similarity

Genes annotated directly (5):
- TGFB2 (transforming growth factor beta 2): involved in, ISS; IEA; ISA PMID:10401723
- VIM (vimentin): involved in, ISS
- VIL1 (villin 1): involved in, IEA; ISS
- PLCG1L (phospholipase C gamma 1 like): involved in, IBA; IEA
- PLCG1 (phospholipase C gamma 1): involved in, IBA; IEA

Genes annotated directly: involved in, IEA (15):
- BMPR2 (bone morphogenetic protein receptor type 2)
- CAPN7 (calpain 7)
- CTSH (cathepsin H)
- DOCK5 (dedicator of cytokinesis 5)
- ENPP2 (ectonucleotide pyrophosphatase/phosphodiesterase 2)
- FGF10 (fibroblast growth factor 10)
- HIF1A (hypoxia inducible factor 1 alpha subunit)
- INFG (interferon gamma)
- PLCG2 (phospholipase C gamma 2)
- PPM1F (protein phosphatase, Mg2+/Mn2+ dependent 1F)
- PRKCE (protein kinase C epsilon)
- RAB11A (RAB11A, member RAS oncogene family)
- RREB1 (ras responsive element binding protein 1)
- SOX9 (SRY-box 9)
- SRC (SRC proto-oncogene, non-receptor tyrosine kinase)

Further genes annotated to more specific terms (7):
- EPB41L4B (erythrocyte membrane protein band 4.1 like 4B)
- HBEGF (heparin binding EGF like growth factor)
- ADAM9 (ADAM metallopeptidase domain 9)
- IQSEC1 (IQ motif and Sec7 domain 1)
- MTOR (mechanistic target of rapamycin)
- MMP9 (matrix metallopeptidase 9)
- ARF6 (ADP ribosylation factor 6)

GO term: positive regulation of epithelial cell migration
Any process that activates or increases the frequency, rate or extent of epithelial cell migration.
Identifier: GO:0010634
Parent terms: is a regulation of epithelial cell migration; is a positive regulation of cell migration
Regulates: positively regulates epithelial cell migration
Child terms with annotated genes: positive regulation of keratinocyte migration (8)
